TG(16:0/22:4(7Z,10Z,13Z,16Z)/22:6(4Z,7Z,10Z,13Z,16Z,19Z))
Homo sapiens, Harmonizome dataset HMDB Metabolites of Enzymes

Link: http://www.hmdb.ca/metabolites/HMDB44443
Set type: metabolite
Association: protein-metabolite associations by manual literature curation
Measurement: association by literature curation

Genes (34):
APOA1, APOA4, APOA5, APOB, APOC3, APOE, CD36, CEL, CES1, CETP, CPT1A, CPT1B, CPT2, DGAT1, DGAT2, LIPA, LIPC, LIPE, LIPF, LIPG, LPL, MGLL, MOGAT1, MOGAT2, MOGAT3,
MTTP, P4HB, PLB1, PNLIP, PNLIPRP1, PNLIPRP2, PNPLA3, PNPLA4, SLC27A1
